H3K9me3 megakaryocyte mm9 (part 1 of 2)
Mus musculus, Enrichr library ENCODE Histone Modifications 2015

Set type: genes marked by a histone modification in a cell type, from ChIP-seq
Resource: http://genome.ucsc.edu/ENCODE/downloads.html

Genes (2936):
Slc22a13, Crygf, Zfand2a, Nog, Slco6b1, Gm2837, Gpr135, Fam186b, Slco2a1, H2-Q4, Ddit4l, Cdkn1c, Tspan11, Pabpc6, Vmn1r47, Ppp1r14bl, Gm13003, Cpa1, Cyp3a25, Gm5591, Cftr, Erc2, Nlrp12, Il11, Snord37,
Pou3f4, Rmst, Pcdhb20, Cyp4f18, Mir380, Or10h1, Cnksr2, Sgms2, H2-Q9, Kcnt1, Slpi, Bdnf, 4930455F16Rik, Or10s1, Bcl2l14, Las1l, Zfp940, Eva1c, Or5bw2, Rhox13, Xlr5a, Gm5166, Abca14, Zfp534, Or10d3,
2310009B15Rik, Cyp2a22, Gm16793, Syt14, Hdac7, Daam2, Semp2l1, Acot4, Cd160, She, Tmem205, Ankrd55, Disc1, C130083M11Rik, Or1r1, Hoxd11, Brdt, 4933407L21Rik, Or11g1, Or2bd2, Ugt1a5, Pkib, 8030423J24Rik, Calml3, Serpina4-ps1,
4933440J02Rik, Or12d17, Setdb1, Gm12633, Scn5a, Cwh43, B3gat1, Ssxb15, Gm11240, Rbm25, Zfp433, Mei1, Pgr, Trim60, 4930481A15Rik, Slco5a1, 1700031F05Rik, Vmn2r-ps158, Rhox3e, Zim3, Zfp992, Kif6, Sbk1, Arx, 2210420H20Rik,
Spem2, Marchf9, Mrgprb5, Fundc2b, Taf9b, 2700054A10Rik, Krtap19-1, Msantd5f7, Fam13c, 4930591A17Rik, H2bl1, Dram1, 9330162B11Rik, Mir101c, Myom2, Rhox3g, Sycp1-ps1, Rgmb, Kcne5, Elf4, Peg13, Syna, Gm3230, Pnliprp2, Hnrnpa1l2-ps2,
Eif1ad7, 4930511A02Rik, Vmn2r-ps60, Sox3, Kctd17, Tubb2b, Usp17lb, Cyp2c40, Hmx1, Gm5577, Fam169a, Rps19-ps3, BC006965, Zfp60, Ccdc202, Fezf1, Pbp2, AY761184, Nbas, Ubb-ps, Pcdhga10, Nr2e1, Tesmin, Henmt1, H2-Q7,
Sox17, Clmb, 2310081J21Rik, Atoh1, Mmp1b, Sms, 4933430H16Rik, 1700128A07Rik, Dppa2, Platr7, 4930599N23Rik, Frem3, Ap3b2, Cpeb1, Cdc50b, Clcn4, Gm20110, Far2, Vmn1r60, Serpina1a, Eef2, 4930404H11Rik, Sfmbt2, 4932414N04Rik, Msc,
1700069P05Rik, Krtap6-6, Zscan4a, Dcdc2a, Spaca1, 2810408M09RIK, Gpr37, 4930425O10Rik, Neurod1, Pcdhb21, Mylk2, Taf7, Hmgn3, Nr4a3, Htr1f, 4930519H02Rik, Ctsm, Bcorl1, 4930455J16Rik, Vgll3, Zfp600, 4930429F11Rik, Vmn1r79, Sowahc, Rd3,
Bdkrb1, Tlx3, Ccdc187, 4921531P14Rik, Tmem132cos, Cfap20dc, Crlf2, Lamc2, Alyreffm13, Zfp970, Cbln1, Krtap31-2, Krtap5-3, Oxct2b, Scgb1b3, Prl2c2, Krtap16-3, Cckbr, Hspa1b, Timm8a2, Smarca5, Fthl17f, G630055G22Rik, Cym, Pcdha1,
Gdi2, Cnbd2, Htr7, Dgat2, Kcns2, 1700020M21Rik, 1700064J06Rik, Or7g22, Actn2, Cacng1, Phyhipl, Lce3f, Gimap6, Tdh, A330093E20Rik, Pdha2, Fimp1, Vmn1r171, Lratd1, Dnph1, Mir539, Mir412, 1700065J18Rik, Chodl, Gm20362,
Vmn1r41, Tmem243, Hddc3, Defb23, Ppp1r3c, Rhox3f, Epop, Pnpla1, 1700095B10Rik, CYPT9, Hykk, Rgs7, Mroh5, Zcchc3, Pcdha4b, 1700049L16Rik, Tas2r114, Hspa12a, Hsfy2, Vmn1r65, Pomgnt1, Kpna1, Ckap4, Flna, Gm14322,
BC030500, Qtman, Cdr2l, 1700026F02Rik, Cobll1, Lrrc30, Usp29, Mir219a-1, Hsbp1, Med14, Pnma2, Plut, Klrb1a, F11, Zdhhc25, MIR3096, 9830107B12RIK, Nudt11, Iqcf3, Otx2, Gm19424, 1700029M20Rik, Cmtm2a, Or7g12, Igsf9b,
Apbb2, Mdfi, Pcdhb10, 1700028P15Rik, Col25a1, Crip3, Tas2r138, 0610009L18Rik, Gm11541, Btbd35f5, Prop1, Zfp81, Oasl1, Col8a2, Rpl10l, AU041133, Pramel5, Cyp2r1, Klhl40, A630075F10Rik, Dnaaf6, Upk3b, Slc2a12, Rptn, Fam222a,
Cd163, 2510009E07Rik, Dmtn, Vmn1r62, Sowahd, Mir710, Zfp747l1, 1700022A22Rik, H2al2c, Opcml, Slc15a5, Bhmt2, Hspb1, Airn, Cobl, Hpcal4, Pamr1, Psg27, Serp2, Fmr1os, BC051019, Cilp2, Ckmt2, Kplce, Akap6,
Dcaf12l2, Lce3e, Maml2, Pcdhb12, Slc2a13, Kcnj3, Ccdc169, Ctnnbip1, Usp51, Pllp, Odad1, Cacna1a, Hhatl, Upb1, Psg26, Il17d, Gm13629, Lama1, Rbx1, Pcdhac2, Krtap13-21, Itga1, Ceacam5, Krtap11-1, Hapln4,
4930443O20Rik, Ift70a1, Pramel11, Rgs9bp, Sox2, Alkal1, Adra1d, Ofcc1, Otud6a, G6pd2, Tnfsf10, 2810429I04Rik, Or2q1, Aff2, TMEM28, Taf7l2, Esm1, Ankrd48, Cxcl14, Krtap12-1, Podxl2, Amdhd2, 4930544M13Rik, Ipcef1, Dtd2,
Kcnb1, Pcdhgc5, Rab7b, Hrg, Nalf1, Zfp575, Cnnm1, 6820408C15Rik, Abcg2, Akain1, Usp50, Klkb1, Aldoart1, Tmem132c, Hrc, Sbspon, Hoxd1, Ppp2r2c, Myof, Gm6682, Prr18, Tbl1x, Scn8a, Sult2a7, Pim2,
Bglap, MIR1965, Vmn1r187, Apol11b, Pramel24, 9130209A04Rik, Pwwp4d, Sphkap, Zfp846, Or6c2, Vmn2r9, B230323A14Rik, Mier2, Kcna7, Adcyap1, Xk, Pcdha7, Tktl2, Tcfl5, 1700006F04Rik, Tmem247, 1700058G18RIK, Sh3gl3, Col28a1, Mirlet7c-2,
Sox13, Wdsub1, Xlr5b, Fbxw16, Fbxw15, Usp9x, Mest, Smim45, Kcnd1, Psg-ps1, 4933406D12Rik, Amigo2, Sertad4b, Prss23, Rtl6, 1700001F09Rik, Mir299a, Or14j8, Otp, Mreg, Scgb2b27, Rimkla, Sprr2a1, Nrxn3, Atrx,
Depdc1b, Otud5, Pcdh8, D16Ertd519e, Stac, Dlgap2, Pcdha11, Msantd5f1, Fhl2, BC021785, Or2ak6, Pou4f3, Bmf, Gm10007, Or10g9b, Tff2, Wdr35, Kcnk9, Or10d5j, Gm19757, Cyp2b19, AA387883, Kif2b, Plppr1, Dsg3,
C920006O11Rik, Txnl1, Fibin, Prl2c4, Krtap12-21, Cxadr, Sstr5, Celsr2, Slc18a3, Scgb2b19, Trim61, Gm8096, Rbp3, Hvcn1, 1700046C09Rik, Adamts9, Btbd35f18, Ssxb5, Fsd1, Mir127, Casr, Zfp1003, A730082K24Rik, Nlrp5, Stk32a,
Col24a1, Or10q1b, Kif1a, Klf14, Tdrg1, Alyreffm5, 1700017J07Rik, BC021891, Pcdhga4, 1700081H04Rik, Myf6, Tas2r130, Gk2, Prss48, Tdpoz7, Nell1os, Unc5c, Spaar, 4930503E24Rik, Pon3, Myo5b, Cldn17, Gm14405, Hecw1, Klk12,
Cpxm1, Or1o11, Vmn1r45, Gm14461, Pcdha10, Ccdc136, Zp4-ps, Dbx2, Tex24, Ddi1, 2900092C05Rik, Prr23a1, Celsr3, Ptchd3, Tmc3, 3930402G23Rik, Gabrb3, Nmu, Or2y16, Btbd35f14, Skor2, Mir10b, Gm10494, Lce3d, Trim56,
Rdh1, 4930502A04Rik, Zfp663, Trim42, H2AFB1, Defa6, Shisa7, Kif4-ps, BC021614, Nrsn2, Vwa5b1, Alyreffm7, Spata31e3, Pcdha4, Frmd3, D430019H16Rik, Kcnn2, Cldn14, Cep164, Gm10280, Mup19, Rprl2, Dgkk, Naa38, B930092H01Rik,
Cdh6, Greb1l, Sema5b, Pnma8b, Pramel17, Gm14379, Resf1, 1700049E22Rik, Cstf2, Dbn1, H2al1k, Popdc1, Pcdha5, Phpt1, C8b, Pax6, 4930520P13Rik, Osbpl10, Vmn1r77, Smok2b, Wt1, Mup12, Sstr4, Slc22a28, Usp17lc,
Cd24a, 4930455B14Rik, Nlrp9c, 4933412E24Rik, Gprin1, Gm4791, 4930426D05Rik, Sstr1, Nutm2, Vmn1r213, Gpc4, Mterf1b, Speer4cos, Speer6-ps1, Rslcan18, Or5v1b, Pfn2, Cyp3a44, Sult1b1, Klhl29, Alg13, Adad1, Npy5r, Brcc3dc, Mir683-2,
Zfp987, Rasef, Mafb, Plekhs1, Nucb1, Tdrd5, Proca1, Zfp997, Or6d12, Gm773, Rph3al, Klhl34, Gm21953, Tmem200a, Grm1, Cfap107, Cdh20, Rhobtb1, Phox2b, Cox8c, Tamm41, Fbxo27, Utf1, Mir432, Cyp2c67,
Mir688, Qprt, 4930525G20Rik, Tcl1b2, Gm3985, Mir411, Oprd1, D930048N14Rik, A830018L16Rik, Tekt5, Pcdhga12, Foxc2, Cntn1, 4930500F04Rik, Zfp709, Nmnat2, Mir381, Il23r, Chn1os3, Lonrf3, Gm7550, Ddx4, Ccl27al, Olfm4, Pxdc1,
Or10d1b, Arhgap28, Zar1, H2ac1, Tchh, Pcdhb4, Fam171a1, Syn1, Gm9, Actg1, 4930556J02Rik, 9330111N05Rik, Ces1f, Wasf3, Nlrp2, Slc23a4, H2-K1, Mir26b, Scgb1b2, Zfp2, Rdh7, Mir34c, Susd4, Tmeff1, Fthl17e,
Mir668, H4c18, Vmn2r14, Cypt15-ps, Pcdhb1, Lrit1, Cox7c-ps1, Slc7a15, Igfbp1, Clec14a, Ldhd, GMCL1L, Gpr6, Atp9a, Mmp23, Rlim, 1700023F02Rik, Or5p54, Adm, Spata9, LOC100503280, Fzd8, Gm15085, 2810433D01Rik, Gm14692,
Syce3, Gm5105, Mup1, 4933427D06Rik, Fzd9, Marchf1, Foxg1, Ceacam12, Ptchd1, Ca13, Proz, Osm, Gm13040, Or1x2, Fbxo24, Trank1, Vmn1r186, Gm19345, Ktn1, Or6a2, Pcdhb11, Rbm3, Mrgprx1, Zfp711, Tctn2,
Krtap24-1, 4921517D22Rik, Or52b2, Nkx6-2, Ifitm6, Prdm8, Slc22a12, Wdr20rt, Rbbp7, Hp, Msx2, Nkap, Gabra2, Vmn1r88, Sgsm1, Gm3428, Ankrd33, Pfn3, Khdrbs2, Cplx4, Mir5046, Izumo2, Mir692-1, Mup10, Ccdc60,
4833422C13Rik, Map7d2, Gm16287, Drc11l, 1500009L16Rik, Gm10857, Nap1l5, Slc46a2, B020014A21Rik, Mir326, Gxylt2, Rara, Or4k52, Prps1, Grhl2, Ube2a, AY761185, Slc16a5, Pcdha9, Mir137, Prl2c3, Hcfc1, Adgrf4, Acyp2, Slc7a10,
Fgd1, Spint3, Ncapg2, Hba-x, Srgap1, Eci3, Pink1, Slc8a3, Dazl, Pcsk6, Dmrta1, Cfap91, 2310034O05Rik, Plekhd1, Acer2, Or10ag60, Zfp934, Akap5, Gm5925, Or10q12, Pcdhga3, Snurf, Rabep2, Ccdc71, Or2a12,
Mir667, Gpm6b, Lrrc59, Yipf6, Pcdhgc4, 4930474M22Rik, Ereg, Gm4961, Or13l2, Klhl35, Kcnc1, 1700025F24Rik, Or6z6, Kcnd2, Gm2042, Gm10791, Naa10, Kcnmb2, Or51a25, Cfap90, Lrat, Mrap2, Slc25a31, Cyp2a5, Gm10416,
Tsc22d3, Gm16551, Akr1c21, Cyp4f37, Zfp738, Defa29, Slc22a7, Adgrf2, Nsd1, Ptprr, Ubqln2, Rps4l, Sh3pxd2a, Eras, Trim80, Silc1, Gm5334, AF529169, Slc41a2, Atf7ip2, Cwc22, Catsper3, Kcnh7, Unc5b, Kcne4,
Maoa, Gchfr, Trpc3, Hapln2, Id3, Npas1, Rasip1, 4930533B01Rik, Eif1ad3, Btbd35f10, Ano5, Cdv3, Myf5, Smc1a, Defa40, Tex12, Gpat2, BC051537, Pcdhb9, Lrp11, AU022751, Pcdhac1, Tmem174, 2900057B20Rik, Mir3071,
Vsnl1, Uggt2, Impact, Satl1, Ntsr2, Fgf14, Topaz1, 1700054A03Rik, Rhox3c, Or2w6, Or10u3, Catsperg1, Or10d5, Slco6c1, Mmp9, 4930529C04Rik, Gm14858, Prss12, Scrt1, Phf8, Phf8l, Fblim1, 1700029F12Rik, 2700070H01Rik, Gm6260, Mzb1,
Efnb1, Bmal1, Gucy2c, Gm14625, D630013N20Rik, Gm5766, Jam3, Cimip3, Tsga8, Or1l4, Foxd2os, Kcnb2, Elovl2, Spdye4b, Ces5a, Tcf21, Cnih3, Ptprtos, Tacstd2, H2bw2, Rab37, Antxrl, Zfp518a, Ribc2, Krtap31-1,
Mup11, 4933438K21Rik, Sp100, Mageb4, Kcnj11, Gpn1, Rragd, Eif4a3l1, Morc4, Lrrc49, Cndp1, Fgf16, Npbwr1, 4930563M20Rik, Zim1, Mdga2, Kcnk18, Sspn, Elp6, Obox3, Zfp882, Mir5126, Tex13a, Cyp2d12, Tuba3a,
Smc1b, Ap5z1, Lgalsl2, Plcz1, Kif12, 4930524B15Rik, Tmem121, Rap1gap2, 4931429P17Rik, Gnao1, Cfap263, Hs3st5, Wdr86, Pm20d1, Pcdh15, Hpgd, Grb14, Gfra1, Krtap21-1, Hoxc10, Sdc1, Vmn1r167, Evc2, Dner, Sult2a8,
Tubb2a-ps2, G630093K05Rik, Dynll2, Otud1, Gm9962, Odad2, Mir136, Mical2, Ring1, Eddm3b, Ccdc57, Zfp114, Tafa5, Eif1ad8, Dmgdh, Hoxd10, 4930453L07Rik, Mir495, Cabs1, BC030476, ABP1, Ptgdr2, Doc2a, Rbm46, Or1p1c,
Gm14325, Tescl, Zfp105, Fbxo21, Mmp14, Gipr, Or1j16, Nicol1, Tshz2, Pax3, Pkdrej, Adgrv1, Thada, Slc24a2, 1700044C05Rik, Or56a5, Or56b1, Or51g2, Or51f2, Rbm46os, Nptx2, Doc2b, Slc16a2, Ank3, 4933411E08Rik,
Mup15, Mup3, Tmprss5, Or52n2b, Zfp280d, Srrm4, Slc24a3, D430041D05Rik, Ephx1, Zic3, Kbtbd13, 1700101O22Rik, Psg21, Gm8883, Vmn1r61, Mbd3l2, Irx6, Cyp2c69, Ctcflos, Ftmt, Fbll1, Zcchc14, Gm5142, Gm10512, Rhox4g, 1700047G03Rik,
Ptpn9, Zxdb, Mrap, Tmc7, Zfp982, Etnk2, Or4d6, Gm15455, H2ab1, Zfp783, Nlrp4e, Nalcn, Gm9758, Magi2, 4930528P14Rik, Lrrd1, Tnpo3, D1Pas1, Cd72, Tmco2, Fsip1, Gm5086, Kcnk2, Aplp1, Jph3,
Nnat, Miat, Btbd35f15, Slc16a12, Ddah1, Htr1b, Gabra4, Abca13, Myo1b, D530049I02Rik, Gramd4, C330011F03Rik, Krtap5-2, Magea2, Slc16a9, Trim75, Usp17ld, Dynlt1a, Stag3, Morc1, Fat1, Pls3, Pcdhb8, 5730507C01Rik, Loricrin,
Adtrp, Lmo3, Adamts5, Adamts1, Gnal, Nell2, LOC100043315, Fbn1, Garin1b, Plp2, Lce3a, Cd276, Or13p8, Klhl14, Pcdhb14, 1700027J07Rik, Clmn, Tmprss12, Acot6, Igdcc4, Bmp6, Pou3f3, Mir758, Ankfn1, Gm20172, Dleu7,
Fam89a, Serpina3k, Dmrtc2, Ppp1r3g, Zranb2, Tmem229a, Ift70a2, Ribc1, Mill2, Mir494, Or6c208, Wfdc11, Scgb2b7, Bmp8b, Scgb2b3, Sh3gl2, Popdc3, Gpc3, Adam22, Epo, Tcp10c, 4930474N09Rik, E030030I06Rik, Aurkc, OLFR403,
Scube1, Or5ac15, A530065N20Rik, Sox11, Mir34b, Mir654, Gm8709, Slc7a9, Sod3, Or9g3, Gm6249, Gm16497, Stpg2, Spin2-ps1, Thoc2, Cbr3, Gjd2os, Lrrtm1, Spin2j, Peg3, 4930488B22Rik, Cuzd1, Fgf12, Amph, Huwe1,
Ttc23l, Arhgef10, Pkd1l3, Dnajb8, Dcaf12l1, Amotl1, Pdk4, Mir1946a, Muc19, Or2g7, Vmn1r82, Prl3c1, Lin28a, Mir684-2, Mbnl3, Tasor, Or4c115, Gm8579, Fbxl12os, Resp18, Csnk2a2ip, Spata31e4, Zfp998, Scgb1b7, AY512931,
Aldoart2, B020004C17Rik, Rai14, Map10, Or11g26, Dux, Ptpdc1, Gpr50, Vmn2r81, Or6z3, Ttll2, Gm11166, Btbd35f21, Afap1, Ctxnd1, 4930488L21Rik, Pate3, Pdzrn4, Mecp2, Ttc34, Tram1l1, Pramel30, Capn10, Gcnt4, Cyyr1,
H2bc1, Krtap12-22, Hoatz, Arhgap40, Il16, Gm20187, Lin7c, Zfp641, Spata22, Peg12, Lgi2, Foxd2, Sgk1, Parp12, Zfp65, Sp140, Mir3099, Ces2h, Cog2, Slc47a1, Smbd1, Btbd35f20, Tlcd4, Nefm, Or5b119,
Rbms3, B4galnt3, Spag17, Mup13, Or10ac1, Pzp2, Tdrd9, Vangl1, Rflna, Ptprm, Btbd35f27, Cyp19a1, Tfpi2, Cacna2d1, Kif5c, B630019K06Rik, E030025P04Rik, Defb25, Tenm3, Peg10, Nat8l, Zfa-ps, Tmco5b, Scgb1b29, Otub2,
Triml2, Maneal, Robo1, Cthrc1, Kcnv1, Cldn16, Ror2, Exoc1l, H19, Slc7a14, Notch4, Cyp3a16, F930015N05Rik, Defb2, Rab33a, 1600010M07Rik, Ccdc149, Hs6st2, Sycp3, Krtap22-2, Cd33, Ankrd66, Slc13a2os, Fthl17d, Oog2,
Zfp960, 4933401D09Rik, Bmp4, Tsc22d1, Mapk8ip1, N4bp3, Pcdhga9, Atp5mc2, Prdm13, Catsperz, Arhgap20os, 4732490B19Rik, Ldoc1, Mir1251, Ssxb13, Prss46, Gm19990, Sycn, Ffar4, Sntg1, Csl, Pcdhgb8, Prob1, Slc17a2, Cyp2b23,
4933422A05Rik, Vmn1r198, Dpy19l2, Kdelr3, Ubtfl1, Or5p69, Defa17, Zic4, 1700009N14Rik, Sack1f, Vax2os, Igf2r, BC048562, Wfdc16, Lin7a, 4933400L20Rik, Aox3, Mir433, Krtap13-22, Krtap6-3, Kcnk12, 4930524O05Rik, Prap1, 4930413E15Rik, Sertm1,
Rnase2b, 2410021H03Rik, A930017M01Rik, Pramel26, Hsf4, Nup50l, Lrrc23, Kcng3, Scgb1b27, Zfp345, Gm41, Or52e8, Cartpt, 4933429O19Rik, 4933405O20Rik, Esyt3, Slc35f1, Pah, Defb1, Fzd7, Gm14393, Ocstamp, 2210417A02Rik, Or1ad8, Gm10190,
Zfp652, Myrip, Gapdhs, Nkain2, Adam20, Or10ab5, Igbp1b, Fut4, Pramel27, Cldn34c1, Cldn8, 2610016A17Rik, Glt6d1, Slc26a5, AI854703, Caln1, Apba2, EU599041, Fthl17b, Magi1, Iqcm, Gnas, Lrig1, Usp27x, Nodal,
Rrn3, Tnfrsf25, Slc9a7, Aoc1l3, Defb12, Pitx2, Lyrm7os, Angel2, Oog1, Grip1os2, 4921508D12Rik, Kcns3, Tdpoz2, Acot12, Mbd1, E130201H02Rik, Fthl17c, Reno1, Fam240b, Plppr5, Rab10os, Mrgpra6, Nxnl2, H2-Oa, H1f10
